positive regulation of mating-type specific transcription, DNA-templated
Aspergillus nidulans FGSC A4, Gene Ontology annotations

Any mating-type specific process that activates or increases the rate of cellular DNA-templated transcription.

Identifier: GO:0045895
Synonyms: positive regulation of mating-type specific transcription, DNA-dependent; up regulation of transcription, mating-type specific; up-regulation of transcription, mating-type specific; upregulation of transcription, mating-type specific
Parent terms: is a regulation of mating-type specific transcription, DNA-templated; is a positive regulation of DNA-templated transcription
Aspect: biological process
Evidence codes: IEA electronic annotation

Genes annotated directly (1):
- MAT1 (protein MAT1): involved in, IEA
